Feto-acinar pancreatic protein (FAPP)
Therapeutic Target Database, literature-reported target



Drugs by highest clinical status
Terminated: IPH-4201
